Organism: Homo sapiens
Source: Enrichr
Each entry lists genes read from a pathway figure of a published paper.

TGFB1, SMAD3, HLF, CRLF1, MMP2 (PMC7533558 F9)
TMEM59, ATG16L1, BNIP3L, RB1CC1, ATG14 (PMC4077879 F1)
MYD88, IRF3, LBP, NLRP3, TIRAP, CD14, TLR4 (PMC7309610 F2)
SHH, SMO, SUFU, PTCH1, GLI2, GLI1, GLI3 (PMC4078227 F2)
BMP4, BMPR2, SMAD5, SMAD1, SMAD6 (PMC4079587 F5)
TGFB1, BMPR2, AXL, BCL2, GAS6, BMP7, NDRG1 (PMC4079737 F1)
ARC, BDNF, PAX6, ELK1, RAF1 (PMC5669051 F1)
SMAD3, SMAD2, SMAD5, SMAD4, SMAD1, TGFBR2 (PMC2810509 F3)
MAF, KEAP1, CUL3, BCL2, SOD2 (PMC4081729 F5)
C4B, C5, C6, MASP1, TCN1, MASP2, C4A, C3 (PMC4083854 F2)
IL33, MYD88, TRAF6, IRAK4, SIGIRR, JAK2 (PMC4084552 F1)
MVK, AR, FASN, HMGCS1, HMGCR, MVD, LDLR (PMC4084917 F7)
MAF, JUN, SI, CUL3, KPNA6, PDGFB (PMC4085347 F3)
FGR, LYN, SRC, GSK3B, FYN (PMC4085347 F4)
TRPC4, TRPC5, BAD, TRPC1, PDK1 (PMC3695741 F2)
BRD4, CDK6, CDK4, PTEN, PDK1, MTOR (PMC4085879 F2)
PC, PCX, RPS6, RICTOR, PDK1, MTOR (PMC4085981 F1)
TGFB1, SMAD3, SMAD2, SMAD4, SMAD7, TGFBR1, SMAD6 (PMC4086377 F1)
RHEB, PTEN, TSC2, TSC1, PDK1, MTOR (PMC4086482 F1)
NRAS, PDGFRB, CDK4, PTEN, BRAF, MTOR, IGF1R (PMC4086757 F1)
CASP9, XIAP, CASP2, BAX, CASP3, ATM, MDM2 (PMC4086823 F1)
CASP9, XIAP, CASP2, BAX, CASP3 (PMC4086823 F3)
EGF, RPS6, ERBB2, ERBB3, PDK1, MTOR, HRG (PMC4087127 F2)
ECSIT, FAS, NF1, TAB2, CD14, NGF, HRG (PMC4088370 F2)
PCNA, RAD21, CDK7, E2F1, BUB3, MCM3, SKP2 (PMC4088370 F3)
TRADD, CASP3, FADD, TRAF2, NGF, BID (PMC4088370 F4)
TRPC6, FYN, SYNPO, TLR4, VTN (PMC4089392 F1)
DCC, CASP9, APC, SMAD4, BAD, MSH6, BAX, CASP3 (PMC5318911 F7)
FKBP1A, TGFB2, TIA1, MTOR, ATG13 (PMC4091179 F10)
STAT3, PTEN, TSC2, MTOR, EGFR (PMC4091682 F1)
HRK, BIK, BAD, XIAP, BAX, BMF, BOK, BID (PMC4091735 F1)
CASP9, BAD, PTEN, MTOR, MDM2 (PMC4091980 F1)
LATS2, CRB3, LATS1, TAFAZZIN, CDH1, SCRIB, AMOT, LAT (PMC4092039 F1)
SKI, AKT1, PI3, AKT2, PDK1 (PMC4092141 F1)
PTH, WNT3A, LRP6, AXIN2, LRP5, F2, DKK1 (PMC4095017 F2)
RHEB, PTEN, TSC2, TSC1, GRB2, MTOR (PMC4157394 F12)
RHEB, PTEN, TSC2, TSC1, MTOR, PML (PMC4096053 F2)
RHEB, PTEN, TSC2, TSC1, MTOR (PMC4096159 F2)
IRS1, RHEB, IRS2, IGF1, TSC2, TSC1, MTOR (PMC2646065 F8)
DCC, C1S2, C1S1, C1S, NHS, C2, CS, C3 (PMC4097927 F4)

Collection: PFOCR Pathways 2023
